Organism: Nakaseomyces glabratus CBS 138
Source: Gene Ontology annotations
Aspect: biological process
Evidence codes: IEA electronic annotation

Genes annotated directly (3):
- CAGL0I07095g: acts upstream of or within, IEA
- CAGL0J04312g: acts upstream of or within, IEA
- CAGL0M05027g: acts upstream of or within, IEA

GO term: Golgi to vacuole transport
The directed movement of substances from the Golgi to the vacuole.
Identifier: GO:0006896
Synonyms: Golgi to vacuole vesicle-mediated transport
Parent terms: is a post-Golgi vesicle-mediated transport; is a vacuolar transport
